Organism: Homo sapiens
Source: Human Phenotype Ontology gene annotations

Genes with this phenotype in their diseases (4):
- HLA-B (major histocompatibility complex, class I, B): Giant cell arteritis (ORPHA:397, occasional)
- HLA-DRB1 (major histocompatibility complex, class II, DR beta 1): Giant cell arteritis (ORPHA:397, occasional)
- P4HA2 (prolyl 4-hydroxylase subunit alpha 2): Giant cell arteritis (ORPHA:397, occasional)
- PTPN22 (protein tyrosine phosphatase non-receptor type 22): Giant cell arteritis (ORPHA:397, occasional)

Phenotype: Double outlet right ventricle with subpulmonary ventricular septal defect without pulmonary stenosis
A double outlet right ventricle with a ventricular spetal defect (a hole between the two bottom chambers (ventricles) of the heart), that is considered to be closely related to the pulmonary origin. There is not associated pulmonary stenosis, the abnormal narrowing or constriction of the pulmonary artery, in the main pulmonary artery and/or in the left or right pulmonary artery branches.
Identifier: HP:0011658
Synonyms: DORV with subpulmonary VSD without pulmonary stenosis; Taussig-Bing anomaly
Parent terms: is a Double outlet right ventricle
